# release of cytochrome c from mitochondria (GO:0001836)

Organism: Homo sapiens
Source: miEAA, GO Annotations indirect mature

microRNAs (814):
hsa-let-7a-2-3p, hsa-let-7a-5p, hsa-let-7b-5p, hsa-let-7c-5p, hsa-let-7d-5p, hsa-let-7e-5p, hsa-let-7f-5p, hsa-let-7g-3p, hsa-let-7g-5p, hsa-let-7i-5p, hsa-miR-1-3p, hsa-miR-101-3p, hsa-miR-103a-3p, hsa-miR-106a-3p, hsa-miR-106a-5p, hsa-miR-106b-5p, hsa-miR-10a-3p, hsa-miR-10a-5p, hsa-miR-10b-5p, hsa-miR-1179, hsa-miR-1182, hsa-miR-1200, hsa-miR-1207-5p, hsa-miR-122-5p, hsa-miR-1224-3p,
hsa-miR-1225-3p, hsa-miR-1227-3p, hsa-miR-1228-5p, hsa-miR-1233-5p, hsa-miR-1236-5p, hsa-miR-1237-5p, hsa-miR-1245b-3p, hsa-miR-1249-5p, hsa-miR-1251-5p, hsa-miR-1252-3p, hsa-miR-1252-5p, hsa-miR-1257, hsa-miR-125a-3p, hsa-miR-125a-5p, hsa-miR-125b-1-3p, hsa-miR-125b-5p, hsa-miR-126-3p, hsa-miR-1263, hsa-miR-1264, hsa-miR-1265, hsa-miR-1267, hsa-miR-1270, hsa-miR-1272, hsa-miR-1273h-5p, hsa-miR-1275,
hsa-miR-1279, hsa-miR-128-3p, hsa-miR-1283, hsa-miR-1284, hsa-miR-1285-5p, hsa-miR-1286, hsa-miR-1287-3p, hsa-miR-1287-5p, hsa-miR-1289, hsa-miR-129-5p, hsa-miR-1302, hsa-miR-1307-3p, hsa-miR-130a-3p, hsa-miR-130a-5p, hsa-miR-130b-3p, hsa-miR-1321, hsa-miR-1323, hsa-miR-133a-3p, hsa-miR-133b, hsa-miR-1343-3p, hsa-miR-135a-5p, hsa-miR-136-5p, hsa-miR-138-1-3p, hsa-miR-139-5p, hsa-miR-141-3p,
hsa-miR-141-5p, hsa-miR-142-3p, hsa-miR-142-5p, hsa-miR-143-3p, hsa-miR-144-3p, hsa-miR-144-5p, hsa-miR-145-3p, hsa-miR-1468-3p, hsa-miR-1469, hsa-miR-146a-3p, hsa-miR-146a-5p, hsa-miR-148a-3p, hsa-miR-148b-3p, hsa-miR-148b-5p, hsa-miR-149-3p, hsa-miR-149-5p, hsa-miR-150-3p, hsa-miR-150-5p, hsa-miR-151a-3p, hsa-miR-153-3p, hsa-miR-154-5p, hsa-miR-155-5p, hsa-miR-15a-3p, hsa-miR-15a-5p, hsa-miR-15b-5p,
hsa-miR-16-1-3p, hsa-miR-16-2-3p, hsa-miR-16-5p, hsa-miR-17-3p, hsa-miR-17-5p, hsa-miR-181a-5p, hsa-miR-181b-5p, hsa-miR-181c-3p, hsa-miR-181c-5p, hsa-miR-181d-5p, hsa-miR-182-5p, hsa-miR-1827, hsa-miR-183-3p, hsa-miR-184, hsa-miR-185-5p, hsa-miR-186-3p, hsa-miR-186-5p, hsa-miR-18a-3p, hsa-miR-18a-5p, hsa-miR-18b-5p, hsa-miR-1908-5p, hsa-miR-1909-3p, hsa-miR-190b-5p, hsa-miR-1910-5p, hsa-miR-1911-3p,
hsa-miR-1913, hsa-miR-1914-3p, hsa-miR-1915-3p, hsa-miR-1915-5p, hsa-miR-192-5p, hsa-miR-193a-3p, hsa-miR-193b-3p, hsa-miR-195-3p, hsa-miR-195-5p, hsa-miR-196b-5p, hsa-miR-197-3p, hsa-miR-197-5p, hsa-miR-1972, hsa-miR-1976, hsa-miR-198, hsa-miR-199a-3p, hsa-miR-199b-3p, hsa-miR-19a-3p, hsa-miR-19b-3p, hsa-miR-200a-3p, hsa-miR-200a-5p, hsa-miR-200b-3p, hsa-miR-200b-5p, hsa-miR-200c-3p, hsa-miR-202-3p,
hsa-miR-203a-3p, hsa-miR-203b-3p, hsa-miR-204-5p, hsa-miR-205-5p, hsa-miR-206, hsa-miR-20a-3p, hsa-miR-20a-5p, hsa-miR-20b-3p, hsa-miR-20b-5p, hsa-miR-21-5p, hsa-miR-211-3p, hsa-miR-211-5p, hsa-miR-2116-3p, hsa-miR-212-3p, hsa-miR-214-3p, hsa-miR-215-5p, hsa-miR-216a-3p, hsa-miR-216b-5p, hsa-miR-218-5p, hsa-miR-221-3p, hsa-miR-221-5p, hsa-miR-222-3p, hsa-miR-222-5p, hsa-miR-224-5p, hsa-miR-2278,
hsa-miR-23a-3p, hsa-miR-23b-3p, hsa-miR-23c, hsa-miR-24-2-5p, hsa-miR-24-3p, hsa-miR-2467-3p, hsa-miR-25-3p, hsa-miR-25-5p, hsa-miR-26a-1-3p, hsa-miR-26a-5p, hsa-miR-26b-5p, hsa-miR-27a-3p, hsa-miR-27b-3p, hsa-miR-2861, hsa-miR-296-5p, hsa-miR-298, hsa-miR-29a-3p, hsa-miR-29b-3p, hsa-miR-29c-3p, hsa-miR-301a-3p, hsa-miR-301a-5p, hsa-miR-301b-3p, hsa-miR-301b-5p, hsa-miR-302a-3p, hsa-miR-302b-3p,
hsa-miR-302c-3p, hsa-miR-302d-3p, hsa-miR-302e, hsa-miR-3074-5p, hsa-miR-30a-5p, hsa-miR-30b-3p, hsa-miR-30b-5p, hsa-miR-30c-1-3p, hsa-miR-30c-2-3p, hsa-miR-30c-5p, hsa-miR-30d-5p, hsa-miR-31-5p, hsa-miR-3116, hsa-miR-3120-3p, hsa-miR-3121-3p, hsa-miR-3123, hsa-miR-3124-3p, hsa-miR-3125, hsa-miR-3127-5p, hsa-miR-3129-3p, hsa-miR-3129-5p, hsa-miR-3130-3p, hsa-miR-3132, hsa-miR-3135b, hsa-miR-3141,
hsa-miR-3144-3p, hsa-miR-3145-5p, hsa-miR-3148, hsa-miR-3150b-3p, hsa-miR-3151-5p, hsa-miR-3152-3p, hsa-miR-3153, hsa-miR-3154, hsa-miR-3159, hsa-miR-3165, hsa-miR-3175, hsa-miR-3179, hsa-miR-3184-3p, hsa-miR-3184-5p, hsa-miR-3190-3p, hsa-miR-3191-5p, hsa-miR-3199, hsa-miR-32-5p, hsa-miR-320a-3p, hsa-miR-320b, hsa-miR-320c, hsa-miR-320d, hsa-miR-323a-5p, hsa-miR-324-3p, hsa-miR-324-5p,
hsa-miR-326, hsa-miR-328-5p, hsa-miR-329-3p, hsa-miR-330-5p, hsa-miR-331-3p, hsa-miR-331-5p, hsa-miR-335-5p, hsa-miR-339-3p, hsa-miR-339-5p, hsa-miR-33b-5p, hsa-miR-340-3p, hsa-miR-340-5p, hsa-miR-342-3p, hsa-miR-34a-3p, hsa-miR-34a-5p, hsa-miR-34b-3p, hsa-miR-34b-5p, hsa-miR-34c-5p, hsa-miR-3605-5p, hsa-miR-3606-3p, hsa-miR-3606-5p, hsa-miR-3609, hsa-miR-361-3p, hsa-miR-3611, hsa-miR-3612,
hsa-miR-3619-3p, hsa-miR-362-3p, hsa-miR-3622a-3p, hsa-miR-3622b-3p, hsa-miR-363-3p, hsa-miR-363-5p, hsa-miR-3646, hsa-miR-3650, hsa-miR-3652, hsa-miR-3659, hsa-miR-365a-3p, hsa-miR-3662, hsa-miR-3663-3p, hsa-miR-3666, hsa-miR-367-3p, hsa-miR-367-5p, hsa-miR-3671, hsa-miR-3672, hsa-miR-3675-3p, hsa-miR-3678-3p, hsa-miR-3679-3p, hsa-miR-3680-3p, hsa-miR-3681-3p, hsa-miR-3681-5p, hsa-miR-3688-5p,
hsa-miR-3689a-3p, hsa-miR-3689b-3p, hsa-miR-3689c, hsa-miR-3689d, hsa-miR-3690, hsa-miR-371a-5p, hsa-miR-371b-5p, hsa-miR-372-3p, hsa-miR-372-5p, hsa-miR-373-3p, hsa-miR-373-5p, hsa-miR-375-3p, hsa-miR-376b-5p, hsa-miR-376c-3p, hsa-miR-376c-5p, hsa-miR-377-3p, hsa-miR-378a-5p, hsa-miR-378j, hsa-miR-3914, hsa-miR-3916, hsa-miR-3919, hsa-miR-3925-3p, hsa-miR-3934-5p, hsa-miR-3940-3p, hsa-miR-3940-5p,
hsa-miR-3941, hsa-miR-3943, hsa-miR-3944-5p, hsa-miR-409-5p, hsa-miR-410-3p, hsa-miR-412-3p, hsa-miR-421, hsa-miR-423-5p, hsa-miR-424-5p, hsa-miR-425-5p, hsa-miR-4254, hsa-miR-4257, hsa-miR-4259, hsa-miR-4263, hsa-miR-4264, hsa-miR-4266, hsa-miR-4270, hsa-miR-4271, hsa-miR-4272, hsa-miR-4282, hsa-miR-4286, hsa-miR-4289, hsa-miR-429, hsa-miR-4292, hsa-miR-4293,
hsa-miR-4295, hsa-miR-4298, hsa-miR-4300, hsa-miR-4302, hsa-miR-4306, hsa-miR-4308, hsa-miR-4310, hsa-miR-4313, hsa-miR-4324, hsa-miR-4325, hsa-miR-4421, hsa-miR-4424, hsa-miR-4425, hsa-miR-4429, hsa-miR-4430, hsa-miR-4433a-3p, hsa-miR-4433b-5p, hsa-miR-4434, hsa-miR-4436b-3p, hsa-miR-4441, hsa-miR-4443, hsa-miR-4445-3p, hsa-miR-4446-5p, hsa-miR-4447, hsa-miR-4450,
hsa-miR-4451, hsa-miR-4452, hsa-miR-4458, hsa-miR-4467, hsa-miR-4468, hsa-miR-4472, hsa-miR-4474-5p, hsa-miR-4476, hsa-miR-448, hsa-miR-4482-3p, hsa-miR-4486, hsa-miR-4488, hsa-miR-4491, hsa-miR-4495, hsa-miR-449a, hsa-miR-449b-3p, hsa-miR-4500, hsa-miR-4502, hsa-miR-4505, hsa-miR-4506, hsa-miR-4507, hsa-miR-450b-3p, hsa-miR-450b-5p, hsa-miR-4510, hsa-miR-4515,
hsa-miR-4516, hsa-miR-451a, hsa-miR-4523, hsa-miR-4524a-3p, hsa-miR-4524b-3p, hsa-miR-4525, hsa-miR-4531, hsa-miR-454-3p, hsa-miR-455-3p, hsa-miR-4632-5p, hsa-miR-4634, hsa-miR-4635, hsa-miR-4638-3p, hsa-miR-4638-5p, hsa-miR-4639-5p, hsa-miR-4640-3p, hsa-miR-4644, hsa-miR-4646-3p, hsa-miR-4649-3p, hsa-miR-4650-5p, hsa-miR-4651, hsa-miR-4652-5p, hsa-miR-4657, hsa-miR-4661-3p, hsa-miR-4662a-5p,
hsa-miR-4665-5p, hsa-miR-4668-5p, hsa-miR-4676-5p, hsa-miR-4678, hsa-miR-4680-5p, hsa-miR-4684-3p, hsa-miR-4684-5p, hsa-miR-4685-5p, hsa-miR-4688, hsa-miR-4689, hsa-miR-4691-3p, hsa-miR-4695-3p, hsa-miR-4697-5p, hsa-miR-4698, hsa-miR-4706, hsa-miR-4708-5p, hsa-miR-4709-3p, hsa-miR-4709-5p, hsa-miR-4710, hsa-miR-4711-5p, hsa-miR-4713-3p, hsa-miR-4714-3p, hsa-miR-4722-3p, hsa-miR-4722-5p, hsa-miR-4723-5p,
hsa-miR-4725-3p, hsa-miR-4726-3p, hsa-miR-4728-5p, hsa-miR-4731-5p, hsa-miR-4733-3p, hsa-miR-4735-3p, hsa-miR-4735-5p, hsa-miR-4736, hsa-miR-4738-3p, hsa-miR-4739, hsa-miR-4742-5p, hsa-miR-4749-3p, hsa-miR-4749-5p, hsa-miR-4752, hsa-miR-4755-3p, hsa-miR-4755-5p, hsa-miR-4756-5p, hsa-miR-4763-3p, hsa-miR-4764-5p, hsa-miR-4765, hsa-miR-4767, hsa-miR-4770, hsa-miR-4773, hsa-miR-4776-5p, hsa-miR-4779,
hsa-miR-4780, hsa-miR-4781-5p, hsa-miR-4784, hsa-miR-4786-3p, hsa-miR-4789-3p, hsa-miR-4790-3p, hsa-miR-4793-3p, hsa-miR-4796-3p, hsa-miR-4803, hsa-miR-4804-5p, hsa-miR-483-3p, hsa-miR-484, hsa-miR-485-5p, hsa-miR-486-3p, hsa-miR-490-5p, hsa-miR-491-5p, hsa-miR-492, hsa-miR-494-3p, hsa-miR-495-3p, hsa-miR-497-5p, hsa-miR-5000-5p, hsa-miR-5006-3p, hsa-miR-5008-5p, hsa-miR-500a-3p, hsa-miR-501-3p,
hsa-miR-5010-5p, hsa-miR-502-3p, hsa-miR-502-5p, hsa-miR-503-3p, hsa-miR-503-5p, hsa-miR-504-3p, hsa-miR-504-5p, hsa-miR-505-3p, hsa-miR-506-5p, hsa-miR-507, hsa-miR-512-5p, hsa-miR-513a-3p, hsa-miR-513b-5p, hsa-miR-513c-3p, hsa-miR-5189-3p, hsa-miR-518a-5p, hsa-miR-518c-5p, hsa-miR-5191, hsa-miR-5192, hsa-miR-5193, hsa-miR-5194, hsa-miR-5197-3p, hsa-miR-519a-3p, hsa-miR-519b-3p, hsa-miR-519c-3p,
hsa-miR-519d-3p, hsa-miR-519d-5p, hsa-miR-520a-3p, hsa-miR-520a-5p, hsa-miR-520b-3p, hsa-miR-520c-3p, hsa-miR-520d-3p, hsa-miR-520d-5p, hsa-miR-520e-3p, hsa-miR-520g-3p, hsa-miR-520h, hsa-miR-524-5p, hsa-miR-525-5p, hsa-miR-526b-3p, hsa-miR-527, hsa-miR-539-5p, hsa-miR-541-3p, hsa-miR-544a, hsa-miR-544b, hsa-miR-545-3p, hsa-miR-545-5p, hsa-miR-548aa, hsa-miR-548ah-5p, hsa-miR-548aj-5p, hsa-miR-548ap-3p,
hsa-miR-548as-3p, hsa-miR-548av-3p, hsa-miR-548aw, hsa-miR-548f-5p, hsa-miR-548g-5p, hsa-miR-548o-3p, hsa-miR-548p, hsa-miR-548t-3p, hsa-miR-548x-5p, hsa-miR-551b-5p, hsa-miR-552-3p, hsa-miR-557, hsa-miR-5580-3p, hsa-miR-5583-5p, hsa-miR-5586-3p, hsa-miR-5589-3p, hsa-miR-5590-3p, hsa-miR-5591-3p, hsa-miR-5591-5p, hsa-miR-561-5p, hsa-miR-562, hsa-miR-5681b, hsa-miR-5682, hsa-miR-5683, hsa-miR-5684,
hsa-miR-5688, hsa-miR-5689, hsa-miR-5690, hsa-miR-5698, hsa-miR-5699-3p, hsa-miR-5700, hsa-miR-5703, hsa-miR-571, hsa-miR-575, hsa-miR-576-5p, hsa-miR-577, hsa-miR-5787, hsa-miR-582-5p, hsa-miR-583, hsa-miR-587, hsa-miR-593-3p, hsa-miR-593-5p, hsa-miR-596, hsa-miR-603, hsa-miR-6073, hsa-miR-6077, hsa-miR-608, hsa-miR-6081, hsa-miR-6088, hsa-miR-6089,
hsa-miR-6090, hsa-miR-610, hsa-miR-6124, hsa-miR-6127, hsa-miR-6129, hsa-miR-6130, hsa-miR-6132, hsa-miR-6133, hsa-miR-614, hsa-miR-615-3p, hsa-miR-616-5p, hsa-miR-623, hsa-miR-625-5p, hsa-miR-630, hsa-miR-633, hsa-miR-638, hsa-miR-640, hsa-miR-644a, hsa-miR-650, hsa-miR-6508-5p, hsa-miR-6509-5p, hsa-miR-651-3p, hsa-miR-6512-3p, hsa-miR-6515-3p, hsa-miR-6515-5p,
hsa-miR-654-5p, hsa-miR-660-3p, hsa-miR-661, hsa-miR-663a, hsa-miR-665, hsa-miR-670-3p, hsa-miR-671-5p, hsa-miR-6717-5p, hsa-miR-6720-5p, hsa-miR-6721-5p, hsa-miR-6722-3p, hsa-miR-6726-5p, hsa-miR-6727-3p, hsa-miR-6730-5p, hsa-miR-6731-3p, hsa-miR-6731-5p, hsa-miR-6732-3p, hsa-miR-6732-5p, hsa-miR-6733-5p, hsa-miR-6734-5p, hsa-miR-6735-5p, hsa-miR-6738-5p, hsa-miR-6739-5p, hsa-miR-6743-5p, hsa-miR-6745,
hsa-miR-6747-3p, hsa-miR-6749-3p, hsa-miR-6751-5p, hsa-miR-6752-5p, hsa-miR-6753-5p, hsa-miR-6754-3p, hsa-miR-6754-5p, hsa-miR-6755-5p, hsa-miR-6756-5p, hsa-miR-6757-3p, hsa-miR-6757-5p, hsa-miR-6758-3p, hsa-miR-6758-5p, hsa-miR-6764-3p, hsa-miR-6764-5p, hsa-miR-6765-3p, hsa-miR-6766-5p, hsa-miR-6769a-5p, hsa-miR-6769b-5p, hsa-miR-6770-3p, hsa-miR-6770-5p, hsa-miR-6771-3p, hsa-miR-6774-5p, hsa-miR-6777-5p, hsa-miR-6778-3p,
hsa-miR-6778-5p, hsa-miR-6779-5p, hsa-miR-6780a-5p, hsa-miR-6780b-3p, hsa-miR-6780b-5p, hsa-miR-6783-3p, hsa-miR-6783-5p, hsa-miR-6785-5p, hsa-miR-6787-3p, hsa-miR-6787-5p, hsa-miR-6788-5p, hsa-miR-6790-3p, hsa-miR-6791-3p, hsa-miR-6791-5p, hsa-miR-6795-3p, hsa-miR-6795-5p, hsa-miR-6797-5p, hsa-miR-6799-5p, hsa-miR-6803-5p, hsa-miR-6804-3p, hsa-miR-6805-5p, hsa-miR-6812-3p, hsa-miR-6816-3p, hsa-miR-6817-3p, hsa-miR-6818-3p,
hsa-miR-6820-5p, hsa-miR-6821-3p, hsa-miR-6824-3p, hsa-miR-6825-5p, hsa-miR-6826-5p, hsa-miR-6827-5p, hsa-miR-6828-5p, hsa-miR-6829-3p, hsa-miR-6832-3p, hsa-miR-6833-5p, hsa-miR-6836-3p, hsa-miR-6836-5p, hsa-miR-6837-5p, hsa-miR-6838-3p, hsa-miR-6838-5p, hsa-miR-6839-5p, hsa-miR-6840-3p, hsa-miR-6841-3p, hsa-miR-6842-3p, hsa-miR-6842-5p, hsa-miR-6846-5p, hsa-miR-6848-5p, hsa-miR-6849-3p, hsa-miR-6849-5p, hsa-miR-6856-5p,
hsa-miR-6858-3p, hsa-miR-6858-5p, hsa-miR-6859-5p, hsa-miR-6861-3p, hsa-miR-6861-5p, hsa-miR-6864-3p, hsa-miR-6870-5p, hsa-miR-6871-3p, hsa-miR-6871-5p, hsa-miR-6873-3p, hsa-miR-6873-5p, hsa-miR-6876-5p, hsa-miR-6878-5p, hsa-miR-6879-5p, hsa-miR-6880-5p, hsa-miR-6883-5p, hsa-miR-6884-5p, hsa-miR-6887-5p, hsa-miR-6888-5p, hsa-miR-6889-3p, hsa-miR-6889-5p, hsa-miR-6892-5p, hsa-miR-6894-5p, hsa-miR-6895-3p, hsa-miR-7-1-3p,
hsa-miR-7-2-3p, hsa-miR-7-5p, hsa-miR-708-5p, hsa-miR-7106-5p, hsa-miR-7109-5p, hsa-miR-7110-3p, hsa-miR-7110-5p, hsa-miR-7111-5p, hsa-miR-7150, hsa-miR-7152-3p, hsa-miR-7152-5p, hsa-miR-7153-3p, hsa-miR-7157-5p, hsa-miR-7158-3p, hsa-miR-7159-3p, hsa-miR-7159-5p, hsa-miR-7162-3p, hsa-miR-744-5p, hsa-miR-759, hsa-miR-761, hsa-miR-764, hsa-miR-765, hsa-miR-766-3p, hsa-miR-767-5p, hsa-miR-769-3p,
hsa-miR-7702, hsa-miR-7843-5p, hsa-miR-7847-3p, hsa-miR-7852-3p, hsa-miR-7854-3p, hsa-miR-7855-5p, hsa-miR-7977, hsa-miR-8052, hsa-miR-8053, hsa-miR-8055, hsa-miR-8064, hsa-miR-8065, hsa-miR-8067, hsa-miR-8071, hsa-miR-8073, hsa-miR-8080, hsa-miR-8085, hsa-miR-8485, hsa-miR-873-5p, hsa-miR-875-5p, hsa-miR-876-3p, hsa-miR-885-5p, hsa-miR-887-5p, hsa-miR-890, hsa-miR-892b,
hsa-miR-892c-5p, hsa-miR-9-5p, hsa-miR-920, hsa-miR-922, hsa-miR-92a-1-5p, hsa-miR-92a-2-5p, hsa-miR-92a-3p, hsa-miR-92b-3p, hsa-miR-93-5p, hsa-miR-935, hsa-miR-936, hsa-miR-9500, hsa-miR-96-5p, hsa-miR-98-5p
